# GO0051005 negative regulation of lipoprotein lipase activity

Organism: Homo sapiens
Source: miEAA, miRWalk GO mature

microRNAs (6):
- hsa-miR-1-3p
- hsa-miR-124-3p
- hsa-miR-125b-5p
- hsa-miR-222-3p
- hsa-miR-335-5p
- hsa-miR-34a-5p
